Organism: Candidozyma auris
Source: Gene Ontology annotations
Aspect: biological process
Evidence codes: IEA electronic annotation; IMP mutant phenotype

Genes annotated directly (1):
- SAP3: acts upstream of or within, IMP PMID:37780854; IEA

Genes annotated directly: acts upstream of or within, IEA (122):
B9J08_000023, B9J08_000037, B9J08_000523, B9J08_000602, B9J08_000636, B9J08_000871, B9J08_001019, B9J08_001286, B9J08_001452, B9J08_001506, B9J08_001510, B9J08_001658, B9J08_001905, B9J08_001927, B9J08_001955, B9J08_002149, B9J08_002151, B9J08_002233, B9J08_002271, B9J08_002428, B9J08_002430, B9J08_002618, B9J08_002637, B9J08_002962, B9J08_003157,
B9J08_003275, B9J08_003571, B9J08_003662, B9J08_003674, B9J08_003768, B9J08_003793, B9J08_003900, B9J08_003911, B9J08_003912, B9J08_003928, B9J08_004210, B9J08_004329, B9J08_004526, B9J08_004549, B9J08_004551, B9J08_004552, B9J08_004553, B9J08_004572, B9J08_004648, B9J08_004673, B9J08_004848, B9J08_004888, B9J08_005020, B9J08_005044, B9J08_005088,
B9J08_005105, B9J08_005184, B9J08_005287, B9J08_005335, B9J08_005353, B9J08_005478, B9J08_005565, CJI97_000044, CJI97_000252, CJI97_000398, CJI97_000525, CJI97_000889, CJI97_001039, CJI97_001086, CJI97_001094, CJI97_001098, CJI97_001320, CJI97_001630, CJI97_001632, CJI97_001763, CJI97_001775, CJI97_001814, CJI97_002119, CJI97_002140, CJI97_002143,
CJI97_002566, CJI97_002588, CJI97_002630, CJI97_002672, CJI97_002690, CJI97_003033, CJI97_003229, CJI97_003350, CJI97_003594, CJI97_003644, CJI97_003749, CJI97_003781, CJI97_003840, CJI97_003865, CJI97_004109, CJI97_004110, CJI97_004121, CJI97_004274, CJI97_004392, CJI97_004556, CJI97_004564, CJI97_004604, CJI97_004779, CJI97_004804, CJI97_004823,
CJI97_004880, CJI97_004899, CJI97_004900, CJI97_004901, CJI97_004903, CJI97_004926, CJI97_005103, CJI97_005128, CJI97_005173, CJI97_005189, CJI97_005268, CJI97_005371, CJI97_005418, CJI97_005436, CJI97_005504, CJI97_005561, SAP1, SAP2, SAP4, SAP5, SAP6, SAP7

Further genes annotated to more specific terms (1):
B9J08_000828

GO term: proteolysis
The hydrolysis of proteins into smaller polypeptides and/or amino acids by cleavage of their peptide bonds.
Identifier: GO:0006508
Synonyms: peptidolysis
Parent terms: is a protein metabolic process
Child terms with annotated genes: protein processing (4)
